Transcription factor: TEF (TEF transcription factor, PAR bZIP family member)
Species: Homo sapiens
Database: ChEA3, ARCHS4 co-expression library
Content: the 300 genes whose expression follows the factor's most closely across public RNA-seq samples

Co-expressed genes (300):
PHYHIP FAIM2 KCNJ9 PACSIN1 TPPP NISCH CPLX2 DNM1 DLG4 GABRD SNCB CAMK2A SYN1 NDRG2 KIF5A CLSTN1 NCDN CALM3 LYNX1 PPP2R2C NCS1 GRIN1 BRSK1 MTURN TMEM151B
CA11 STX1B SLC17A7 ATP1A3 MAPRE3 SYNGR1 CPLX1 LGI3 DNAJB2 GAS7 ASPNAT SCAMP5 HPCAL4 CADM3 NDRG4 SLC6A17 PRKAR1B IQSEC3 SLC12A5 THRA CAMK2B CEND1 PNMA8B MAP1A NGEF
KIF1A KIAA0513 KNDC1 SLC25A23 CAMKK2 DDN GABBR1 NRXN2 PSD MAPK8IP1 PKD1 TOM1L2 CBX7 PPFIA4 CLSTN3 SYP DAB2IP PPP3R1 STXBP1 JPH3 CNTNAP1 SNPH RIMS3 BCL2L2 FAM131B
TUBB4A MTSS2 SLC8A2 GNAO1 IQSEC2 ABCA2 RAB3A MAPK8IP2 MAPK8IP3 FBXL16 RBFOX1 RAB6B IDS ARHGEF25 KCNA2 BSN SYN2 SCN4B CLIP3 RUNDC3A YWHAG PHF24 VAMP2 EPB41L1 RPH3A
NAPB SCN1B KCNJ4 PIP5K1C KCNQ2 SYNPO PDZD4 SEPTIN5 LMTK3 KLC2 JPH4 B3GAT1 SPTBN2 KCNT1 ATP1A2 SV2A HCN2 GDI1 STMN3 AGAP2 SCN2B UNC5A HAPLN4 RAP1GAP SV2B
NYAP1 CBLN3 DIRAS1 TLE5 ADGRB2 PLEKHB1 MBP SULT4A1 LMTK1 NPTXR ATP2B3 PALM SNAP91 DYNLL2 SEPTIN4 MAP3K10 ATP2B2 ABR PPFIA3 DIRAS2 KIFC2 ADAM11 EEF1A2 FAM163B ADGRL1
PI4KA UNC13A KCNC1 NRGN ITPK1 APLP1 AK5 ARF3 TMEM59L PITPNM3 PRR35 SPTBN4 TTBK1 PRRT2 SPTAN1 KCTD2 CRTC1 PINK1 CAMKK1 ATP9A RIMS4 PIANP NXPH3 PAQR6 NFIX
SYT7 MINK1 ZBTB47 ACAP3 CAMTA2 HPCA SEPTIN8 IGSF8 SRCIN1 DNAJC6 SH3GL2 APBB1 CDH22 LRRC4B TOLLIP ATN1 MAPT RAPGEF4 OLFM1 CTIF CASKIN1 COBL MCF2L DCTN1 PDE2A
GRIN2C RAPGEF5 RASGRF1 NPTX1 FBXO41 DGKZ GIT1 CD99L2 KCNC3 TMEM151A MGAT5B ADCY1 IQSEC1 HRH3 PSD3 BRSK2 FAM168A PLEKHM2 ZBTB18 CHRM1 MGAT3 CEP170B KIF3C PRKCG ZNF358
LRP3 ARHGEF4 APP CDK5R2 WSCD2 ZBTB4 MAP4 CDK18 FXYD1 GABRA6 PREPL PPP2R5B PDXP ZER1 GRM4 PRKCZ KCNS1 CARNS1 ADORA1 GPR158 SOWAHA DAAM2 RBFOX3 ARNT2 DUSP8
SNAP25 SORT1 SBF1 FAM219A CLCN4 MPRIP DNAJC5 CACNB1 EVI5L GABARAPL1 KCNH3 CAMK2N1 NFE2L1 ADAM22 TMOD2 ATXN7L3 GALNT17 LRTM2 KIF1C DLGAP1 KCNIP2 CACNG7 OGDHL ADGRB1 KCNJ12
ZC3H7B SLC22A17 SMIM10L2A MOBP ADD1 RUSC2 PPP1R9B CRACDL MAPK11 TNK2 DLGAP3 SHISA4 FBXO2 CADM4 CALM1 AGAP1 TLN2 CHST1 ACO2 SYT2 ADCY5 MEGF8 CDC42BPB PTPA ABLIM2
